GO term: misfolded protein binding
Species: Candida dubliniensis CD36
Database: Gene Ontology annotations
Description: Binding to a misfolded protein.
Identifier: GO:0051787
Parent terms: is a protein binding
Aspect: molecular function
Evidence codes: IEA electronic annotation

Genes annotated directly (2):
- CD36_20850 (peptide-N4-(N-acetyl-beta-glucosaminyl)asparagine amidase): enables, IEA
- HSP104 (chaperone ATPase): enables, IEA
